Organism: Saccharomyces cerevisiae S288C
Source: Alliance of Genome Resources disease annotations
Further genes annotated only to more specific terms: 596
Evidence codes: IEA electronic annotation; IMP mutant phenotype; ISS sequence or structural similarity

Associated genes (30):
- ACB1 (long-chain fatty acid transporter ACB1): implicated, IMP PMID:36510662; ISS based on DBI (Hsa) PMID:36510662
- CAM1 (translation elongation factor EF1B gamma): implicated via orthology, IEA based on eef-1G (Cel)
- CLB1 (B-type cyclin CLB1): implicated via orthology, IEA based on cyb-1 (Cel), cyb-2.1 (Cel), cyb-2.2 (Cel)
- CLB2 (B-type cyclin CLB2): implicated via orthology, IEA based on cyb-1 (Cel), cyb-2.1 (Cel), cyb-2.2 (Cel)
- CLB3 (B-type cyclin CLB3): implicated via orthology, IEA based on cyb-1 (Cel), cyb-2.1 (Cel), cyb-2.2 (Cel)
- CLB4 (B-type cyclin CLB4): implicated via orthology, IEA based on cyb-1 (Cel), cyb-2.1 (Cel), cyb-2.2 (Cel)
- CLB5 (B-type cyclin CLB5): implicated via orthology, IEA based on cyb-1 (Cel), cyb-2.1 (Cel), cyb-2.2 (Cel)
- CLB6 (B-type cyclin CLB6): implicated via orthology, IEA based on cyb-1 (Cel), cyb-2.1 (Cel), cyb-2.2 (Cel)
- GSY1 (glycogen (starch) synthase GSY1): implicated via orthology, IEA based on GYS1 (Hsa)
- GSY2 (glycogen (starch) synthase GSY2): implicated via orthology, IEA based on GYS1 (Hsa)
- GTT2 (glutathione transferase GTT2): implicated via orthology, IEA based on GSTT1 (Hsa)
- HMS1 (Hms1p): implicated via orthology, IEA based on USF1 (Hsa)
- HOG1 (mitogen-activated protein kinase HOG1): implicated via orthology, IEA based on pmk-1 (Cel), pmk-2 (Cel)
- HSC82 (Hsp90 family chaperone HSC82): implicated via orthology, IEA based on hsp-90 (Cel)
- HSP82 (Hsp90 family chaperone HSP82): implicated via orthology, IEA based on hsp-90 (Cel)
- MET12 (methylenetetrahydrofolate reductase (NAD(P)H) MET12): implicated via orthology, IEA based on MTHFR (Hsa)
- MET13 (methylenetetrahydrofolate reductase (NAD(P)H) MET13): implicated via orthology, IEA based on MTHFR (Hsa)
- NPP1 (nucleotide diphosphatase/phosphodiesterase NPP1): implicated via orthology, IEA based on ENPP1 (Hsa)
- NPP2 (nucleotide diphosphatase/phosphodiesterase NPP2): implicated via orthology, IEA based on ENPP1 (Hsa)
- PBS2 (mitogen-activated protein kinase kinase PBS2): implicated via orthology, IEA based on MAP2K1 (Hsa)
- SSA1 (Hsp70 family ATPase SSA1): marker via orthology, IEA based on HSPA1A (Hsa)
- SSA2 (Hsp70 family chaperone SSA2): marker via orthology, IEA based on HSPA1A (Hsa)
- SSA3 (Hsp70 family ATPase SSA3): marker via orthology, IEA based on HSPA1A (Hsa)
- SSA4 (Hsp70 family chaperone SSA4): marker via orthology, IEA based on HSPA1A (Hsa)
- STE4 (G protein subunit beta): implicated via orthology, IEA based on gpb-1 (Cel)
- STE7 (mitogen-activated protein kinase kinase STE7): implicated via orthology, IEA based on MAP2K1 (Hsa)
- TEF4 (translation elongation factor EF1B gamma): implicated via orthology, IEA based on eef-1G (Cel)
- TYE7 (Tye7p): implicated via orthology, IEA based on USF1 (Hsa)
- UBR1 (E3 ubiquitin-protein ligase UBR1): implicated via orthology, IEA based on UBR1 (Hsa)
- UBR2 (putative ubiquitin-protein ligase UBR2): implicated via orthology, IEA based on UBR1 (Hsa)

Disease: cardiovascular system disease
A disease of anatomical entity which occurs in the blood, heart, blood vessels or the lymphatic system that passes nutrients (such as amino acids and electrolytes), gases, hormones, blood cells or lymph to and from cells in the body to help fight diseases and help stabilize body temperature and pH to maintain homeostasis.
Identifier: DOID:1287
Synonyms: cardiovascular disease; cardiovascular diseases; disease of subdivision of hemolymphoid system
Parent terms: is a disease of anatomical entity
Child terms with annotated genes: autoimmune disease of cardiovascular system (18); cardiovascular organ benign neoplasm (11); heart disease (427); cardiovascular cancer (12); vascular disease (430); Cardiovascular Abnormalities (101)
